Organism: Homo sapiens
Source: Harmonizome dataset CTD Gene-Disease Associations
Set type: disease
Association: gene-disease associations by manual literature curation
Measurement: association by literature curation

Genes (46):
PRL, CYP3A4, DRD2, KCNH2, DRD1, GABRG2, FOS, MAPK1, GABRA1, TNF, PENK, EGR1, CYP2D6, NOS2, BCL2, EGR2, TRH, CYP3A5, CRH, MAPK3, BAX, BDNF, PDYN, CYP2C9, POMC,
GFAP, SLC22A2, DRD3, COMT, GRIN2A, NR3C1, BCL2L1, CYP2C19, AVP, ABCB1, HTR3A, CYP1A2, HTR1A, GABRB3, LHB, CASP3, EGR3, NPY, GABRE, CNR1, IL4

Gene set: Hiccup
Link: http://ctdbase.org/detail.go?type=disease&acc=MESH:D006606
